L-cysteine biosynthetic process
Rattus norvegicus, Gene Ontology annotations

The chemical reactions and pathways resulting in the formation of L-cysteine, 2-amino-3-mercaptopropanoic acid.

Identifier: GO:0019344
Synonyms: cysteine anabolism; cysteine biosynthesis; cysteine formation; cysteine synthesis
Parent terms: is a sulfur amino acid biosynthetic process; is a serine family amino acid biosynthetic process; is a proteinogenic amino acid biosynthetic process
Aspect: biological process
Evidence codes: IBA biological aspect of ancestor; IEA electronic annotation; ISO sequence orthology; ISS sequence or structural similarity

Genes annotated directly (3):
- Cth (cystathionine gamma-lyase): involved in, ISS; IBA; IEA; ISO
- Ggt1 (gamma-glutamyltransferase 1): involved in, IEA; ISO
- Cbs (cystathionine beta synthase): acts upstream of or within, ISO | involved in, IEA; IBA; ISO
